microRNA set: positive regulation of miRNA-mediated gene silencing (GO:2000637)
Species: Homo sapiens
Database: miEAA, GO Annotations indirect mature

microRNAs (458):
hsa-miR-21-5p, hsa-miR-130a-3p, hsa-miR-3185, hsa-miR-378g, hsa-miR-17-5p, hsa-miR-92a-3p, hsa-miR-99a-5p, hsa-miR-20a-3p, hsa-miR-4283, hsa-miR-6512-3p, hsa-miR-92b-3p, hsa-miR-143-5p, hsa-miR-939-3p, hsa-miR-6785-5p, hsa-miR-296-3p, hsa-miR-4441, hsa-miR-4768-5p, hsa-miR-625-5p, hsa-miR-6878-5p, hsa-miR-6860, hsa-miR-6788-5p, hsa-miR-149-5p, hsa-miR-126-5p, hsa-miR-5584-5p, hsa-miR-4704-3p,
hsa-miR-4300, hsa-miR-4295, hsa-miR-186-5p, hsa-miR-7160-5p, hsa-miR-19b-3p, hsa-miR-17-3p, hsa-miR-665, hsa-miR-29a-5p, hsa-miR-653-3p, hsa-miR-455-3p, hsa-miR-7112-5p, hsa-miR-6818-3p, hsa-miR-548n, hsa-miR-4494, hsa-miR-940, hsa-miR-4675, hsa-miR-8064, hsa-miR-6883-5p, hsa-miR-6875-3p, hsa-miR-6090, hsa-miR-130b-3p, hsa-miR-34a-5p, hsa-miR-410-5p, hsa-miR-379-3p, hsa-miR-27a-3p,
hsa-miR-4797-5p, hsa-miR-4643, hsa-miR-6890-5p, hsa-miR-3187-5p, hsa-miR-619-5p, hsa-miR-7-5p, hsa-miR-6754-5p, hsa-miR-4276, hsa-miR-4493, hsa-miR-4649-3p, hsa-miR-4795-5p, hsa-miR-5001-5p, hsa-miR-3934-5p, hsa-miR-4282, hsa-miR-4252, hsa-miR-658, hsa-miR-4781-3p, hsa-miR-10a-5p, hsa-miR-4430, hsa-miR-340-5p, hsa-miR-423-3p, hsa-miR-920, hsa-miR-411-3p, hsa-miR-508-5p, hsa-miR-7111-5p,
hsa-miR-6870-5p, hsa-miR-3618, hsa-miR-548x-3p, hsa-miR-519a-3p, hsa-miR-4314, hsa-miR-106a-5p, hsa-miR-520c-3p, hsa-miR-4656, hsa-miR-4782-5p, hsa-miR-583, hsa-miR-31-3p, hsa-miR-4492, hsa-miR-4696, hsa-miR-5698, hsa-miR-615-3p, hsa-miR-6807-5p, hsa-miR-649, hsa-miR-6077, hsa-miR-548ae-3p, hsa-miR-513a-5p, hsa-miR-3929, hsa-miR-4447, hsa-miR-2681-5p, hsa-miR-6893-5p, hsa-miR-211-3p,
hsa-miR-30a-3p, hsa-miR-4660, hsa-miR-9500, hsa-miR-3152-5p, hsa-miR-93-5p, hsa-miR-550a-3-5p, hsa-miR-5681a, hsa-miR-134-5p, hsa-miR-4445-5p, hsa-miR-4761-5p, hsa-miR-4305, hsa-miR-3148, hsa-miR-24-3p, hsa-miR-593-3p, hsa-miR-5008-5p, hsa-miR-6849-3p, hsa-miR-3192-5p, hsa-miR-8485, hsa-miR-571, hsa-miR-30c-2-3p, hsa-miR-6842-3p, hsa-miR-152-3p, hsa-miR-125a-5p, hsa-miR-448, hsa-miR-3926,
hsa-miR-764, hsa-miR-4776-3p, hsa-miR-1264, hsa-miR-510-5p, hsa-miR-6829-5p, hsa-miR-612, hsa-miR-6766-5p, hsa-miR-6506-5p, hsa-miR-7152-3p, hsa-miR-153-3p, hsa-miR-4275, hsa-miR-569, hsa-miR-5699-3p, hsa-miR-8052, hsa-miR-21-3p, hsa-miR-651-3p, hsa-miR-759, hsa-miR-762, hsa-miR-6836-3p, hsa-miR-1288-5p, hsa-miR-3674, hsa-miR-505-3p, hsa-miR-6775-3p, hsa-miR-212-3p, hsa-miR-4695-5p,
hsa-miR-20b-5p, hsa-miR-100-5p, hsa-miR-618, hsa-miR-1233-5p, hsa-miR-5004-3p, hsa-miR-4478, hsa-miR-548aj-3p, hsa-miR-548ah-3p, hsa-miR-4716-5p, hsa-miR-374a-5p, hsa-miR-5706, hsa-miR-99a-3p, hsa-miR-548g-5p, hsa-miR-4723-5p, hsa-miR-301b-3p, hsa-miR-877-3p, hsa-miR-4720-3p, hsa-miR-7-2-3p, hsa-miR-3170, hsa-miR-3662, hsa-miR-4436b-3p, hsa-miR-202-5p, hsa-miR-7110-3p, hsa-miR-4722-5p, hsa-miR-101-3p,
hsa-miR-4684-5p, hsa-miR-4472, hsa-miR-548f-5p, hsa-miR-6799-5p, hsa-miR-548am-3p, hsa-miR-5581-3p, hsa-miR-4668-5p, hsa-miR-140-5p, hsa-miR-3192-3p, hsa-miR-3616-3p, hsa-miR-4284, hsa-miR-7-1-3p, hsa-miR-5089-5p, hsa-miR-128-3p, hsa-miR-922, hsa-miR-1298-3p, hsa-miR-20a-5p, hsa-miR-6871-3p, hsa-let-7b-5p, hsa-miR-4646-5p, hsa-miR-6760-5p, hsa-miR-6814-5p, hsa-miR-3675-5p, hsa-miR-6872-3p, hsa-miR-6081,
hsa-miR-4499, hsa-miR-193b-5p, hsa-miR-3646, hsa-miR-4632-5p, hsa-miR-4708-3p, hsa-miR-561-3p, hsa-miR-138-2-3p, hsa-miR-3691-3p, hsa-miR-25-5p, hsa-miR-6809-5p, hsa-miR-1285-3p, hsa-miR-6827-5p, hsa-miR-4505, hsa-miR-605-3p, hsa-miR-6134, hsa-miR-196a-3p, hsa-miR-4694-3p, hsa-miR-1275, hsa-miR-4650-3p, hsa-miR-548e-5p, hsa-miR-324-5p, hsa-miR-647, hsa-miR-6853-3p, hsa-miR-3620-5p, hsa-miR-6831-5p,
hsa-miR-4704-5p, hsa-miR-192-3p, hsa-miR-25-3p, hsa-miR-371b-3p, hsa-miR-1277-5p, hsa-miR-16-5p, hsa-miR-3116, hsa-miR-4528, hsa-miR-155-5p, hsa-miR-93-3p, hsa-miR-3149, hsa-miR-5693, hsa-miR-150-5p, hsa-miR-124-3p, hsa-miR-301a-3p, hsa-miR-548x-5p, hsa-miR-6766-3p, hsa-miR-6768-5p, hsa-miR-5700, hsa-miR-6722-5p, hsa-miR-4421, hsa-miR-4463, hsa-miR-6778-5p, hsa-miR-451b, hsa-miR-6888-5p,
hsa-miR-7843-5p, hsa-miR-324-3p, hsa-miR-5688, hsa-miR-4316, hsa-miR-6889-3p, hsa-miR-106b-5p, hsa-miR-495-3p, hsa-miR-6126, hsa-miR-5787, hsa-miR-1250-3p, hsa-miR-1273h-5p, hsa-miR-4741, hsa-miR-512-5p, hsa-miR-1271-3p, hsa-miR-190a-3p, hsa-miR-4516, hsa-miR-518a-5p, hsa-miR-6756-5p, hsa-miR-4438, hsa-miR-1299, hsa-miR-6829-3p, hsa-miR-5591-5p, hsa-miR-6809-3p, hsa-miR-874-3p, hsa-miR-1587,
hsa-miR-99b-3p, hsa-miR-204-3p, hsa-miR-661, hsa-miR-4728-5p, hsa-miR-4525, hsa-miR-181c-5p, hsa-miR-6793-5p, hsa-miR-504-3p, hsa-miR-4778-5p, hsa-miR-365a-5p, hsa-miR-151a-3p, hsa-miR-1827, hsa-miR-550b-2-5p, hsa-miR-4317, hsa-miR-92a-2-5p, hsa-miR-520h, hsa-miR-6721-5p, hsa-miR-4480, hsa-miR-323a-3p, hsa-miR-485-5p, hsa-miR-30a-5p, hsa-miR-548aj-5p, hsa-miR-6504-3p, hsa-miR-1468-3p, hsa-miR-6762-3p,
hsa-miR-32-3p, hsa-miR-3920, hsa-miR-3973, hsa-miR-6833-3p, hsa-miR-4484, hsa-miR-766-3p, hsa-miR-516b-5p, hsa-miR-3663-5p, hsa-miR-3922-3p, hsa-miR-6807-3p, hsa-miR-5010-5p, hsa-miR-3065-3p, hsa-miR-6884-5p, hsa-miR-6879-5p, hsa-miR-3666, hsa-miR-23a-3p, hsa-miR-3689b-3p, hsa-miR-3664-3p, hsa-miR-223-3p, hsa-miR-200a-3p, hsa-miR-346, hsa-miR-7158-5p, hsa-miR-548aw, hsa-miR-500b-3p, hsa-miR-6735-5p,
hsa-miR-4745-5p, hsa-miR-5011-5p, hsa-miR-221-3p, hsa-miR-197-3p, hsa-let-7a-5p, hsa-miR-196b-5p, hsa-miR-4778-3p, hsa-miR-32-5p, hsa-miR-4665-5p, hsa-miR-30e-3p, hsa-miR-544a, hsa-miR-6791-3p, hsa-miR-4795-3p, hsa-miR-122-5p, hsa-miR-4270, hsa-miR-4498, hsa-miR-7151-3p, hsa-miR-4768-3p, hsa-miR-6789-3p, hsa-miR-508-3p, hsa-miR-6731-5p, hsa-miR-4538, hsa-miR-29b-3p, hsa-miR-519d-3p, hsa-miR-548aq-3p,
hsa-miR-6890-3p, hsa-miR-5189-5p, hsa-miR-7106-5p, hsa-miR-1298-5p, hsa-miR-125a-3p, hsa-miR-7702, hsa-miR-6768-3p, hsa-miR-6855-5p, hsa-miR-219a-5p, hsa-miR-6726-5p, hsa-miR-513b-5p, hsa-miR-6808-5p, hsa-miR-8063, hsa-miR-4782-3p, hsa-miR-194-5p, hsa-miR-6780a-5p, hsa-let-7e-5p, hsa-miR-3689a-3p, hsa-miR-6779-5p, hsa-miR-1291, hsa-miR-4699-3p, hsa-miR-6743-5p, hsa-miR-224-5p, hsa-miR-132-3p, hsa-miR-656-5p,
hsa-miR-4635, hsa-miR-4753-5p, hsa-miR-586, hsa-miR-548c-3p, hsa-miR-3652, hsa-miR-944, hsa-miR-337-3p, hsa-miR-3189-3p, hsa-miR-5586-3p, hsa-let-7c-5p, hsa-miR-148a-3p, hsa-miR-27b-3p, hsa-miR-7977, hsa-miR-19a-3p, hsa-miR-8085, hsa-miR-30c-1-3p, hsa-miR-760, hsa-miR-146b-3p, hsa-miR-28-3p, hsa-miR-29b-1-5p, hsa-miR-218-5p, hsa-miR-6778-3p, hsa-miR-568, hsa-miR-4433a-3p, hsa-miR-548j-3p,
hsa-miR-181a-5p, hsa-miR-4685-5p, hsa-miR-887-5p, hsa-miR-1207-5p, hsa-miR-335-3p, hsa-miR-5690, hsa-miR-4763-3p, hsa-miR-1181, hsa-miR-4453, hsa-miR-454-3p, hsa-miR-605-5p, hsa-miR-6089, hsa-miR-550a-5p, hsa-miR-4762-3p, hsa-miR-129-5p, hsa-miR-6798-5p, hsa-miR-4804-3p, hsa-miR-6499-3p, hsa-miR-3199, hsa-miR-5582-3p, hsa-miR-1234-3p, hsa-miR-3175, hsa-miR-149-3p, hsa-miR-142-3p, hsa-miR-375-3p,
hsa-miR-125b-5p, hsa-miR-6720-5p, hsa-miR-1178-3p, hsa-miR-6840-3p, hsa-miR-527, hsa-miR-3176, hsa-miR-6895-3p, hsa-miR-6837-5p, hsa-miR-520g-3p, hsa-miR-548an, hsa-miR-124-5p, hsa-miR-30b-3p, hsa-miR-6845-3p, hsa-miR-545-3p, hsa-miR-4773, hsa-miR-29a-3p, hsa-miR-3689c, hsa-miR-627-3p, hsa-miR-6813-3p, hsa-miR-7113-5p, hsa-miR-6812-3p, hsa-miR-4775, hsa-miR-3684, hsa-miR-217-5p, hsa-miR-6736-3p,
hsa-miR-365b-5p, hsa-miR-30d-3p, hsa-miR-339-5p, hsa-miR-4481, hsa-miR-3135b, hsa-miR-148b-3p, hsa-miR-4524a-3p, hsa-miR-3927-3p
